Transcription factor: Six6 (sine oculis-related homeobox 6)
Species: Mus musculus
Database: DoRothEA, low-confidence levels D and E
Confidence scale: A (highest, curated) to E (lowest, predicted from motifs or co-expression)

Confidence E, positive mode of regulation (344):
Pglyrp3, Kif2b, Rptn, Cylc2, Defa37, Gcg, Pirt, Hoxb13, Ccdc70, Gtsf1l, Casr, Mmd2, Tktl2, Wnt7a, Ms4a3, Ppp1r17, Chct1, Pou3f4, Defa40, Iqcf1, Nhlh2, Lipf, Crh, Zpbp2, Hdgfl1,
Prr30, Ptprn, Cabs1, Hoxc11, Actl6b, Agxt2, Olfm3, Barhl2, Ms4a12, Dmrt1, Defa23, CK137956, Serpinb12, Akp3, Cimip4, Ccer1, Pglyrp4, Svs3b, Hcrt, Krt82, Spata3, Tm4sf4, Bpifa3, Csn3, Adam30,
Rpl10l, Defa26, Nr0b1, Papolb, Fshb, Ascl1, Krt34, Fam181a, Dmrtc2, Chrna2, BC048671, Ccdc33, Atoh1, Fezf2, Arhgap36, Krtap3-1, Cylc1, Alpi, Trh, Irgc, Lrfn2, Dmrtb1, Prr35, Rbmxl2, Semg1,
Krt35, Garin3, Mroh2b, Sohlh1, Hoxa13, Amer3, Csn1s1, Mbl2, Nell1, Defa24, Rsph6a, Tmem270, Hand1, Tmco5a, Ugt1a10, Tmem72, Ms4a15, Serpinb3b, Spem2, Apcs, Krtap4-7, Defa29, Pdcl2, Ghrhr, Sertm2,
Ccdc27, Nkx2-2, Ins1, Defa17, Pglyrp2, Lrrc10, Cga, Sis, Insm1, Otx2, F9, Plppr5, Serpinb3c, Banf2, Spata31d1a, Trpd52l3, Unc93a2, Adamts19, Htr5a, Defa21, Apof, Lhx3, Nkx2-3, Spata19, Uroc1,
Il1f9, Serpina11, Marchf11, Adad1, Bpifa5, Krtap5-2, Lrrc14b, Pdha2, Pax3, Tbc1d21, Cacng3, Gapdhs, Cacng6, Pth, Defa34, Spata31d1c, Lrtm2, Muc17, Ugt2a3, Abcc12, Defa28, Cst9, Prodh2, Slc17a6, Garin5b,
Chil6, Cetn1, Dazl, Slco6d1, Prr9, Slco1b2, Klf1, Actrt2, Myog, Krt33b, Mt4, Bpifa1, Lcn8, BC051142, Cibar2, Capza3, Ggt1, Umod, Ripply2, Tcl1, Tex44, Ankrd34c, Ubl4b, Lypd4, Dmrt3,
Pax2, Defa38, Cpn1, Apoa4, Cdsn, Adam2, Col6a5, Cacng2, Afm, Defb36, Cimip1, Serpina7, Cblif, Six3, Chil4, Hoxd13, Lce1g, Rnf17, Fetub, Fam216b, Tbata, Sall3, Myod1, Krt32, Dlk1,
Svs3a, En1, Slco6c1, D7Ertd443e, Spmip9, Krt73, Bpifc, Guca1a, Tlx1, Sppl2c, Krt75, Defa31, Cstdc2, Ins2, Adrb3, Tmigd1, Hbq1a, Spata31d1b, Hbq1b, Vgll2, Htr2c, Slc22a6, Dgkk, Krtap1-5, Slc2a2,
Ccdc42, Krtap8-1, Defa41, Fmr1nb, Foxl2, Syngr4, Ugt3a2, Pgk2, Paqr9, Cnpy1, Defa33, Sim1, 4933402J07Rik, AY761185, Neurod6, Gpr6, Krt33a, Uncx, Defa25, Slc32a1, 4930447C04Rik, Chia1, Clrn3, Krtap3-3, Slc13a2,
Zbbx, Ddi1, Ctxn3, Sbk2, Ugt3a1, Defa36, Rit2, Zic3, Spata16, Hoxc13, Cnga3, Gh, Cpa5, Ugt1a9, Zic5, Fam25a, Defa32, Alppl2, Marchf4, Sprr4, Spaca3, Dnajb8, Spmap2, Cby2, Defa20,
Defa39, Spem1, Tex55, Chil3, Znrf4, Egr4, C1ql2, Krt31, Adam29, Chil5, Vsx1, Dusp9, Defa42, Prl, Ugt1a8, Gabra3, Tmprss11a, Slc10a2, Defa30, Otos, Drc7, Otop3, Pmch, Serpinb11, Dll3,
Defa35, Shd, Tmprss11f, Serpinb3d, Ccdc185, Spaca7, Defa43, Defa27, Krtap3-2, Actl9, Ngb, 4930524B15Rik, Unc93a, Plcz1, Tm4sf5, Avp, Riiad1, Gk2, Lce1e, Rnf151, Abcg8, Barhl1, Saa4, Serpinb3a, Spaca1,
Slc6a19, Spink4, Defa3, Spata31d1d, Nxph1, Bnip5, Defa22, Defa5, Awat2, Hao1, Tshb, Defa2, Aqp12, Fscb, Gng13, Irx1, Dach2, Zpbp, Slc25a31
